Gene list: Cushing Syndrome
Species: Homo sapiens
Database: Harmonizome dataset CTD Gene-Disease Associations
Description: An adrenal gland hyperfunction that is caused by overactivity of the adrenal cortex caused by a tumor of the pituitary gland. (Human Disease Ontology, DOID_12252)
Link: http://ctdbase.org/detail.go?type=disease&acc=MESH:D003480
Set type: disease
Association: gene-disease associations by manual literature curation
Measurement: association by literature curation

Genes (23):
POMC PRKAR1A CRH NR3C1 HSD11B2 TAT NR3C2 CYP3A4 AR CYP11B1 HSD11B1 PRL TNF TGFB1 FSHB IL5 CYP11B2 VEGFA HPGD STAR GSTA2 IL1B CCL2
